GO term: cellular response to amino acid starvation
Species: Homo sapiens
Database: Gene Ontology annotations
Description: Any process that results in a change in state or activity of a cell (in terms of movement, secretion, enzyme production, gene expression, etc.) as a result of deprivation of amino acids.
Identifier: GO:0034198
Parent terms: is a cellular response to starvation; is a response to amino acid starvation
Child terms with annotated genes: cellular response to leucine starvation (12)
Aspect: biological process
Evidence codes: IBA biological aspect of ancestor; IDA direct assay; IEA electronic annotation; IGI genetic interaction; IMP mutant phenotype; ISS sequence or structural similarity

Genes annotated directly (43):
- SESN2 (sestrin 2): involved in, IMP PMID:25263562; IEA
- EIF2AK3 (eukaryotic translation initiation factor 2 alpha kinase 3): involved in, IMP PMID:25329545; IEA
- MTOR (mechanistic target of rapamycin kinase): involved in, IDA PMID:22343943; IDA PMID:22424946; IDA PMID:22576015; IDA PMID:22692423
- ATF4 (activating transcription factor 4): involved in, IDA PMID:11960987; ISS; IEA
- SESN1 (sestrin 1): involved in, IMP PMID:25263562; IEA
- TRIM32 (tripartite motif containing 32): involved in, IBA
- DEPDC5 (DEP domain containing 5, GATOR1 subcomplex subunit): involved in, IMP (causally upstream of negative regulation of TOR signaling) PMID:23723238; IDA PMID:29590090; IDA PMID:35338845; IBA
- SAMTOR (S-adenosylmethionine sensor upstream of mTORC1): involved in, IDA PMID:29123071
- CDKN1A (cyclin dependent kinase inhibitor 1A): involved in, IMP PMID:26102367; IEA
- TFEB (transcription factor EB): involved in, IDA PMID:22343943; IDA PMID:22576015; IDA PMID:22692423
- WDR59 (WD repeat domain 59): involved in, IMP (causally upstream of positive regulation of TOR signaling) PMID:23723238; IBA
- NPRL3 (NPR3 like, GATOR1 complex subunit): involved in, IMP (causally upstream of negative regulation of TOR signaling) PMID:23723238; IDA PMID:29590090; IDA PMID:35338845; IBA
- MAP3K5 (mitogen-activated protein kinase kinase kinase 5): involved in, IDA PMID:11096076
- GPR155 (G protein-coupled receptor 155): involved in, IDA PMID:36007018
- FAS (Fas cell surface death receptor): involved in, IMP PMID:11096076
- FLCN (folliculin): involved in, IDA PMID:24095279; IDA PMID:27113757; IDA PMID:31672913
- RRAGC (Ras related GTP binding C): involved in, IGI with RRAGB (causally upstream of regulation of TOR signaling) PMID:23723238; IEA
- EIF2AK4 (eukaryotic translation initiation factor 2 alpha kinase 4): involved in, IMP PMID:25329545; IBA
- MAPK3 (mitogen-activated protein kinase 3): involved in, IDA PMID:11096076; IEA
- EIF2AK2 (eukaryotic translation initiation factor 2 alpha kinase 2): involved in, IMP PMID:25329545; IEA
- RRAGB (Ras related GTP binding B): involved in, IGI with RRAGC (causally upstream of regulation of TOR signaling) PMID:23723238; IEA
- RNF152 (ring finger protein 152): involved in, IDA PMID:25936802; IBA; IEA
- SH3GLB1 (SH3 domain containing GRB2 like, endophilin B1): involved in, IMP PMID:21068542
- PRKCH (protein kinase C eta): involved in, IDA PMID:19797084
- ITFG2 (integrin alpha FG-GAP repeat containing 2): involved in, IMP PMID:28199306; IBA
- MAPK8 (mitogen-activated protein kinase 8): involved in, IDA PMID:11096076
- NPRL2 (NPR2 like, GATOR1 complex subunit): involved in, IMP (causally upstream of negative regulation of TOR signaling) PMID:23723238; IDA PMID:29590090; IDA PMID:30651352; IDA PMID:35338845; 2 more
- MAPK1 (mitogen-activated protein kinase 1): involved in, IDA PMID:11096076; IEA
- SESN3 (sestrin 3): involved in, IMP PMID:25263562; IEA
- PRKD1 (protein kinase D1): involved in, IMP PMID:22095288
- SEH1L (SEH1 like nucleoporin): involved in, IMP (causally upstream of positive regulation of TOR signaling) PMID:23723238; IBA
- IMPACT (impact RWD domain protein): involved in, ISS; IEA
- WDR24 (WD repeat domain 24): involved in, IMP (causally upstream of positive regulation of TOR signaling) PMID:23723238; IBA
- KPTN (kaptin, actin binding protein): involved in, IMP PMID:28199306; IBA
- CASTOR1 (cytosolic arginine sensor for mTORC1 subunit 1): involved in, IDA PMID:26972053; IDA PMID:33594058
- SZT2 (SZT2 subunit of KICSTOR complex): involved in, IMP PMID:28199306; IMP PMID:28199315
- LARS1 (leucyl-tRNA synthetase 1): involved in, IMP PMID:22424946
- MIOS (meiosis regulator for oocyte development): involved in, IMP (causally upstream of positive regulation of TOR signaling) PMID:23723238; IBA
- GCN1 (GCN1 activator of EIF2AK4): involved in, IBA; IEA
- ATXN3 (ataxin 3): involved in, IDA PMID:33157014
- EIF2S1 (eukaryotic translation initiation factor 2 subunit alpha): involved in, ISS; IEA
- RRAGA (Ras related GTP binding A): involved in, IMP PMID:25936802; IEA
- KICS2 (KICSTOR subunit 2): involved in, IMP PMID:28199306; IBA

Genes annotated directly: involved in, IEA (6):
- UCP2 (uncoupling protein 2)
- ATF3 (activating transcription factor 3)
- RRAGD (Ras related GTP binding D)
- MAP1LC3A (microtubule associated protein 1 light chain 3 alpha)
- SLC38A2 (solute carrier family 38 member 2)
- BECN1 (beclin 1)

Further genes annotated to more specific terms (4):
- ATF2 (activating transcription factor 2)
- RNF167 (ring finger protein 167)
- SAR1A (secretion associated Ras related GTPase 1A)
- SAR1B (secretion associated Ras related GTPase 1B)
